Set: ras-proteins
Species: Homo sapiens
Database: Harmonizome dataset Phosphosite Textmining Biological Term Annotations
Set type: biological term
Association: protein-biological term associations by occurrence of biological term in abstracts of publications describing phosphosite on protein
Measurement: association by text-mining

Genes (128):
PRKCI, MAP2K2, FRS2, CCT2, AKT1, TOB1, GEM, NTRK1, RASGRP1, RASGRF2, MYL9, SPRY2, MET, APBB1, NFKBIA, PTPN3, SHC1, GSK3A, TP53, H3-3B, PRKCD, ARHGAP31, ETV6, ETS2, KSR1,
RIN1, STAT5A, AFDN, RRAS, PPP1R1B, GRIA1, RASGRP3, GTF2I, DOK1, MAPK3, MAP2K1, CSF1R, NTRK2, PTK2, CD247, PLCG1, BCAR1, MAPK8, NBN, RAP1A, ERBB2, LAT, STAT3, FOXO4, TH,
REM1, CDH5, SRC, RRAD, SPRED1, PRKCA, ELK1, TSC2, CSF3R, STAT1, SMAD3, SMAD2, PTPN11, H3-3A, JUP, PRKCQ, CSK, GAB1, PPARG, ELK3, MAPK1, PRKCB, LCK, RPS6, CEBPB,
SAV1, FOS, GRB2, BAD, H3C2, BRAF, ZAP70, ATF2, NF2, RANBP3, FBXO4, RPS6KA1, CRK, KRAS, CSF2RB, H3C1, MAPKAPK5, MYC, REM2, RALA, MAPKAPK2, NR4A1, KHDRBS1, PRKCZ, MAPT,
ATXN1, ETS1, PDGFRB, PLXNB1, ATF1, HRAS, PTK2B, PRKD3, JUN, CREB1, PTPN12, ERF, CTNNB1, PAG1, MAPK14, EGFR, PDGFRA, PPARA, ARHGAP5, CEBPA, PLA2G4A, RET, FGFR1, FYN, CCNE1,
RAF1, RPS6KB1, EPOR
